cytolysis in another organism (GO:0051715)
Homo sapiens, miEAA, GO Annotations indirect mature

microRNAs (14):
- hsa-miR-6806-5p
- hsa-miR-186-5p
- hsa-miR-26b-5p
- hsa-miR-335-5p
- hsa-miR-373-3p
- hsa-miR-106b-5p
- hsa-miR-519d-3p
- hsa-miR-93-5p
- hsa-miR-20a-5p
- hsa-miR-124-3p
- hsa-miR-433-3p
- hsa-miR-4709-5p
- hsa-miR-17-5p
- hsa-miR-20b-5p
